hereditary spastic paraplegia 5A
Homo sapiens, Alliance of Genome Resources disease annotations

A hereditary spastic paraplegia that is characterized by progressive muscle weakness and paraplegia and has material basis in mutation in the CYP7B1 gene on chromosome 8q12.

Identifier: DOID:0110810
Synonyms: autosomal recessive spastic paraplegia 5A; autosomal recessive spastic paraplegia type 5A; SPG5A
Parent terms: is a autosomal recessive disease; is a hereditary spastic paraplegia
Evidence codes: IAGP association of genotype and phenotype

Associated genes (1):
- CYP7B1 (cytochrome P450 family 7 subfamily B member 1): implicated, IAGP
